Organism: Mus musculus
Source: Alliance of Genome Resources curated wild-type expression
Aspect: anatomical structure

Genes expressed here (16):
- Pecam1 (platelet/endothelial cell adhesion molecule 1): (TS28, immunohistochemistry) PMID:26543095
- Cspg4 (chondroitin sulfate proteoglycan 4): (TS28, immunohistochemistry) PMID:26543095
- Myh11 (myosin, heavy polypeptide 11, smooth muscle): (TS24, knock-in reporter) PMID:33356387; (TS27, knock-in reporter) PMID:33356387; 1 more
- Slc8a1 (solute carrier family 8 (sodium/calcium exchanger), member 1): (TS28, RT-PCR) PMID:9530817
- Lmod1 (leiomodin 1 (smooth muscle)): (TS28, western) PMID:34694145
- Aldh1a1 (aldehyde dehydrogenase family 1, subfamily A1): (TS24, RNA in situ) PMID:11744377
- Cnn1 (calponin 1): (TS28, western) PMID:34694145
- Kcnc3 (potassium voltage gated channel, Shaw-related subfamily, member 3): (TS23, RNA in situ) PMID:21267068
- Scube2 (signal peptide, CUB domain, EGF-like 2): (TS24, RNA in situ) PMID:21822616; (TS23, RNA in situ) PMID:21822616
- Acta2: (TS28, western) PMID:34694145
- Pkd1 (polycystin 1, transient receptor potential channel interacting): (TS24, RNA in situ) PMID:10213389
- Ccn2 (cellular communication network factor 2): (TS23, RNA in situ) PMID:21267068
- Angpt2 (angiopoietin 2): (TS24, immunohistochemistry) PMID:18836739
- Carmn (cardiac mesoderm enhancer-associated non-coding RNA): (TS28, RNA in situ) PMID:34694145; (TS28, RT-PCR) PMID:34694145; 1 more
- Hspg2 (perlecan (heparan sulfate proteoglycan 2)): (TS28, immunohistochemistry) PMID:9337134
- Eln (elastin): (TS27, RNA in situ) PMID:15900406

Further genes annotated to more specific terms (80):
- Golim4 (golgi integral membrane protein 4)
- Plekhg5 (pleckstrin homology and RhoGEF domain containing G5)
- Tgfb3 (transforming growth factor, beta 3)
- Dhh (desert hedgehog)
- Heyl (hairy/enhancer-of-split related with YRPW motif-like)
- Atoh8 (atonal bHLH transcription factor 8)
- Robo4 (roundabout guidance receptor 4)
- Lrp2 (low density lipoprotein receptor-related protein 2)
- Fbln5 (fibulin 5)
- Gja4 (gap junction protein, alpha 4)
- Hey1 (hairy/enhancer-of-split related with YRPW motif 1)
- Pdlim7 (PDZ and LIM domain 7)
- Kcnma1 (potassium large conductance calcium-activated channel, subfamily M, alpha member 1)
- Gpc4 (glypican 4)
- Dll1 (delta like canonical Notch ligand 1)
- Cxcl12 (C-X-C motif chemokine ligand 12)
- Ep300 (E1A binding protein p300)
- Grik2 (glutamate receptor, ionotropic, kainate 2 (beta 2))
- Clca3a2 (chloride channel accessory 3A2)
- Ephb4 (Eph receptor B4)
- Nr2f2 (nuclear receptor subfamily 2, group F, member 2)
- Notch1 (notch 1)
- Igfbp5 (insulin-like growth factor binding protein 5)
- Adamts5 (ADAM metallopeptidase with thrombospondin type 1 motif 5)
- Vasn (vasorin)
- Maob (monoamine oxidase B)
- Pitpnb (phosphatidylinositol transfer protein, beta)
- Itpk1 (inositol 1,3,4-triphosphate 5/6 kinase)
- Ccn1 (cellular communication network factor 1)
- Tfap2b (transcription factor AP-2 beta)
- Popdc1 (popeye domain cAMP effector 1)
- Fgf17 (fibroblast growth factor 17)
- Hey2 (hairy/enhancer-of-split related with YRPW motif 2)
- Sost (sclerostin)
- Mtus2 (microtubule associated tumor suppressor candidate 2)
- Cxcr4 (C-X-C motif chemokine receptor 4)
- Adamts10 (ADAM metallopeptidase with thrombospondin type 1 motif 10)
- Gja5 (gap junction protein, alpha 5)
- Pkd2 (polycystin 2, transient receptor potential cation channel)
- Kdr (kinase insert domain protein receptor)
- Dach1 (dachshund family transcription factor 1)
- Synpo2l (synaptopodin 2-like)
- Fzd2 (frizzled class receptor 2)
- Tbx1 (T-box 1)
- Adarb1 (adenosine deaminase, RNA-specific, B1)
- Prrx1 (paired related homeobox 1)
- Tgfb2 (transforming growth factor, beta 2)
- Gjc1 (gap junction protein, gamma 1)
- Tagln (transgelin)
- Ccbe1 (collagen and calcium binding EGF domains 1)
- Eng (endoglin)
- Itgb1 (integrin beta 1 (fibronectin receptor beta))
- Jag1 (jagged 1)
- Flna (filamin, alpha)
- Kcnmb1 (potassium large conductance calcium-activated channel, subfamily M, beta member 1)
- F3 (coagulation factor III, tissue factor)
- Memo1 (mediator of cell motility 1)
- Cdh5 (cadherin 5)
- Erg (ETS transcription factor)
- Csrp2 (cysteine and glycine-rich protein 2)
- Fgf14 (fibroblast growth factor 14)
- Ly6e (lymphocyte antigen 6 family member E)
- Kcnmb2 (potassium large conductance calcium-activated channel, subfamily M, beta member 2)
- Lox (lysyl oxidase)
- Insr (insulin receptor)
- Pdgfb (platelet derived growth factor subunit B)
- Efnb2 (ephrin B2)
- Postn (periostin, osteoblast specific factor)
- Crim1 (cysteine rich transmembrane BMP regulator 1)
- Foxf1 (forkhead box F1)
- Kcne1 (potassium voltage-gated channel, Isk-related subfamily, member 1)
- Tmem100 (transmembrane protein 100)
- Tgfbi (transforming growth factor, beta induced)
- Tagln2 (transgelin 2)
- Wt1 (WT1 transcription factor)
- Slit2 (slit guidance ligand 2)
- Emcn (endomucin)
- Bmx (BMX non-receptor tyrosine kinase)
- Setd4 (SET domain containing 4)
- Gata6 (GATA binding protein 6)

Structure: thoracic aorta
Identifier: EMAPA:18603
Parent terms: part of aorta
Child terms with annotated genes: ascending aorta (86); descending thoracic aorta (5)
